ZNF653 (zinc finger protein 653)
Homo sapiens, ChEA3 tissue library, hematopoietic

Content: genes co-expressed with the factor in samples of this tissue

Co-expressed genes (300):
STK11, UBXN6, CARM1, DCAF15, CDC34, HDGF, FKBP8, TMEM63B, FZR1, DNM2, RAVER1, PIM1, SLC2A1, SLC1A5, BAG6, GSK3A, SCAF1, KHSRP, FOXO4, ZNF768, SLC6A9, MAZ, MAF1, ZNF777, RAP1GAP,
NELFB, KLF1, RBM38, PRRC2A, SERPINH1P1, ANAPC2, WDTC1, UBALD1, WDR81, RAB3IL1, MED25, UBE2M, BSG, BBC3, SH3BP5L, AP2A1, PRKCSH, YPEL4, U2AF2, CEP131, NEURL4, EPB41, NDOR1, SLC7A5, ZNF628,
MKNK2, DMTN, NUDT4B, NUDT4P2, OSBP2, HSF1, H2AX, RBM42, UBE2S, REXO1, KLHDC8A, KIFC1, HNRNPUL1, DNAJB2, SCYL1, NACC1, TMCC2, PSMD3, ILF3, TMEM250, FURIN, NATD1, CDKN2C, CALM3, SLC6A8,
TRAF7, ZNF598, EIF4G1, ATXN2L, CLPTM1, CCDC71L, UBTF, BCL2L1, XPO7, PRR12, PPP1R9B, SNAPC2, SCRIB, AC002310.11, HIRA, ESRRA, SENP3, MTA1, CPTP, PPP6R1, SBF1, MOB2, STK40, LYL1, CNOT3,
TSC22D4, GNB2, HECTD4, ARHGEF2, ERF, RP4-583P15.15, RAB6B, PFKL, SLC4A1, PPP2R5B, TRIM28, NUTM2A, KLF16, HNRNPL, AMDHD2, SF3A2, RPS2, CTU1, SDF4, INTS1, WBP1LP2, NHLRC4, TNS1, CHST2, ACHE,
SLC22A23, SART1, MGAT3, YBX1, PTBP1, EIF2AK1, UBAP1, ARFGAP1, ATAD3A, KDM5C, FBXL19, HK1, CIC, TELO2, SH3GLB2, ABHD16B, MGAT4B, GDF15, PPP1R12C, PNPLA6, R3HDM4, ZNF865, MAFA, MTA2, MRGPRE,
AC005943.2, DDX54, RP11-958N24.1, USP20, PCBP1, EHBP1L1, MARK2, UPF1, PPAN-P2RY11, SPTB, PBX2, ACTN4, TMEM259, PCYT2, PHRF1, CTC-756D1.1, CSNK1G2, GLRX5, CCDC106, GYPC, PKN1, SNRNP70, KIF26A, SLC36A1, ABHD17A,
GUK1, SREBF1, PCNX3, CHERP, EGLN2, PTGER1, PGAP6, RALY, DAZAP1, ELK1, OMP, TRBV20OR9-2, CTC-281F24.5, ANK1, ARVCF, TOP1, AP3D1, RANBP10, RP11-1212A22.1, PPAN, FAM117A, LONP1, USP19, SLC52A2, RAB35,
PNPLA2, DVL1, WNK1, EIF5A, TMEM102, ZBTB12, HNRNPUL2-BSCL2, SLC4A2, SMARCA4, PPP3R1, ZNF646, TLE5, EPOR, MED16, EEF2, PIGQ, ICAM5, CAPN15, USP5, AKAP8L, VN1R42P, GATAD2A, AKT1, CDKN1B, RP11-343C2.11,
ZNF787, RECQL4, QSOX2, INPPL1, NOP9, SLC30A1, ANKRD9, TAOK2, NOP53, INO80E, FAM53B, TMUB1, ALX3, POLR2A, CLASRP, TRAK2, SLC25A39, EPB42, INO80B-WBP1, NUMA1, LARP1, JAZF1, USF2, DGCR2, GRK6,
PLEKHM2, KHNYN, FHDC1, ISOC2, MAP2K2, PKD1P1, FDXR, HCFC1, LRFN4, MAP2K3, EIF4H, LRP10, RAB40C, ATXN7L3, PRPF19, VARS1, RILP, FBXW5, TLN1, CAPN1, KLHL17, NDUFA5P8, YKT6, DOT1L, AP1B1,
SRRM2, CPSF1, RP11-730A19.9, IKBKGP1, FBXO30, ISY1-RAB43, LHB, LMNB2, CCAR2, ZNF316, TPRN, WDR5, IGFALS, SREBF2, MICAL2, CDC37, PIK3R2, SSBP4, CLUH, CLCN7, RNF187, PTPN23, CPLANE2, NFKBIL1, GNB1
